Organism: Macaca mulatta
Source: Gene Ontology annotations
Aspect: molecular function
Evidence codes: IBA biological aspect of ancestor; IEA electronic annotation

Genes annotated directly (1):
- SAMHD1 (SAM and HD domain containing deoxynucleoside triphosphate triphosphohydrolase 1): enables, IEA; IBA

GO term: dGTPase activity
Catalysis of the reaction: dGTP + H2O = 2'-deoxyguanosine + 2 H+ + triphosphate.
Identifier: GO:0008832
Synonyms: deoxyguanosinetriphosphate triphosphohydrolase activity
Parent terms: is a triphosphoric monoester hydrolase activity
